# regulation of organ morphogenesis (GO:2000027)

Organism: Caenorhabditis elegans
Source: WormEnrichr library GO Biological Process 2018
Set type: genes annotated to a Gene Ontology biological process

Genes (21):
- bre-5 (Beta-1,3-galactosyltransferase bre-5;Hexosyltransferase)
- cgt-3 (Ceramide glucosyltransferase 3)
- daf-4 (Cell surface receptor daf-4;Serine/threonine-protein kinase receptor;receptor protein serine/threonine kinase)
- dbl-1 (Protein dbl-1)
- lin-12 (lin-12/Notch intracellular domain)
- lon-1 (Protein lon-1;SCP domain-containing protein)
- lon-2 (LONg)
- mls-2 (Homeobox protein mls-2)
- oma-1 (CCCH-type zinc finger protein oma-1)
- sel-7 (Putative transcription factor sel-7)
- sma-10 (Leucine-rich repeats and immunoglobulin-like domains protein sma-10)
- sma-2 (Dwarfin sma-2;MH2 domain-containing protein)
- sma-3 (Dwarfin sma-3)
- sma-4 (Dwarfin sma-4;MH2 domain-containing protein)
- sma-9 (Transcription factor sma-9)
- sup-17 (Disintegrin and metalloproteinase domain-containing protein 10 homolog)
- tsp-12 (Tetraspanin-12)
- tsp-14 (Tetraspanin-14)
- tsp-21 (Tetraspanin-21)
- unc-40 (Netrin receptor unc-40)
- wrm-1 (Armadillo repeat-containing protein wrm-1)
